Organism: Caenorhabditis elegans
Source: WormEnrichr library GO Cellular Component GeneRIF Predicted zscore
Set type: genes predicted for the term from their co-expression with genes already linked to it

Genes (200):
cest-26, dgk-5, pde-2, nrx-1, dyn-1, F21D12.3, pod-2, klp-4, zfp-1, zoo-1, C14A4.12, hif-1, egl-4, fmil-1, par-1, trk-1, frm-7, unc-9, wdfy-3, dnbp-1, H10E21.5, prk-1, fbxa-24, daf-4, C26D10.6,
tbc-14, dmsr-1, tank-1, tax-6, klf-1, eat-6, Y92H12A.2, lgc-56, tub-2, lgc-39, unc-51, catp-7, ckr-2, glc-3, daf-5, pde-3, epg-5, F32B5.7, unc-2, rskn-2, tom-1, ubc-8, B0546.3, kcc-2, ztf-17,
ampd-1, aexr-3, mfsd-6, egl-8, kcc-1, F28C1.3, unc-11, dop-2, mgl-3, dkf-2, abts-3, C34F6.10, zfh-2, K05F1.6, Y54G2A.26, unc-14, fbxl-1, glt-4, nxf-1, unc-10, pde-4, lin-59, lfi-1, pde-6, nhr-45,
tpa-1, sipa-1, Y70G10A.3, olrn-1, tps-1, Y43F8C.3, egl-44, unc-32, vhp-1, kin-1, bar-1, gap-1, mgl-2, pdfr-1, F07H5.5, crim-1, nhx-4, nkb-1, gon-2, ccch-1, rbf-1, Y105C5A.15, kvs-3, T28B11.1, akap-1,
dmsr-8, ptp-3, gcy-28, lev-10, T04C9.1, saeg-1, ncr-1, scd-2, gem-1, adah-1, T01E8.1, tent-5, unc-104, cpna-5, rbc-1, gbb-2, unc-116, grk-2, ida-1, exp-2, unc-73, ncs-2, bug-1, nhr-144, T28D6.5,
azin-1, rabx-5, plx-1, unc-103, unc-16, ipla-2, F46G10.2, toe-4, unc-18, daf-8, aat-5, mnk-1, hpo-11, dgk-1, lin-2, mrp-1, mpz-1, nhr-126, nhr-5, T12A7.2, mca-3, sma-9, pkc-1, kcnl-1, rege-1,
C44H9.5, rpm-1, skn-1, qui-1, nep-2, unc-44, ZK131.11, mdt-15, C15H9.4, unc-53, clp-4, ace-2, cpna-1, lin-14, hda-4, cdh-1, aakg-1, gbb-1, frpr-5, plc-1, seb-3, ZK470.2, hir-1, pde-1, nep-11,
aex-3, unc-79, slo-1, slo-2, camt-1, sma-10, gpcp-1, unc-13, abt-2, ncx-4, pitp-1, xbx-5, egl-10, npr-28, ppm-2, nhr-88, Y71G10AR.4, lpr-2, F32B5.6, ilcr-1, twk-2, unk-1, unc-108, dop-5, R08F11.1

Set: lysosomal membrane (GO:0005765)
